microvillus inclusion disease
Xenopus tropicalis, Alliance of Genome Resources disease annotations

A congenital diarrhea characterized by onset of intractable life-threatening watery diarrhea during infancy, lack of microvilli on the surface of enterocytes and occurrence of intracellular vacuolar structures containing microvilli that has material basis in homozygous or compound heterozygous mutation in the MYO5B gene on chromosome 18q21.

Identifier: DOID:0060775
Synonyms: congenital familial protracted diarrhea with enterocyte brush-border abnormalities; congenital microvillous atrophy; congenital microvillus atrophy; Davidson disease; DIAR2; diarrhea 2 with microvillus atrophy
Parent terms: is a autosomal recessive disease; is a congenital diarrhea; is a glycoproteinosis; is a Malabsorption Syndromes
Evidence codes: IEA electronic annotation

Associated genes (4):
- cdc42 (cell division cycle 42): implicated via orthology, IEA based on Cdc42 (Mmu)
- myo5a (myosin VA): implicated via orthology, IEA based on MYO4 (Sce)
- myo5b (myosin VB): implicated via orthology, IEA based on MYO4 (Sce), MYO5B (Hsa), Myo5b (Mmu), myo5b (Dre)
- myo5c (myosin VC): implicated via orthology, IEA based on MYO4 (Sce)
